Organism: Homo sapiens
Source: Harmonizome dataset WikiPathways Pathways
Set type: pathway

Genes (31):
- ANXA1 (annexin A1)
- ANXA2 (annexin A2)
- ANXA3 (annexin A3)
- ANXA4 (annexin A4)
- ANXA5 (annexin A5)
- ANXA6 (annexin A6)
- ANXA8 (annexin A8)
- CYP11A1 (cytochrome P450 family 11 subfamily A member 1)
- EDN1 (endothelin 1)
- EDNRA (endothelin receptor type A)
- EDNRB (endothelin receptor type B)
- HPGD (15-hydroxyprostaglandin dehydrogenase)
- HSD11B1 (hydroxysteroid 11-beta dehydrogenase 1)
- HSD11B2 (hydroxysteroid 11-beta dehydrogenase 2)
- PLA2G4A (phospholipase A2 group IVA)
- PRL (prolactin)
- PTGDR (prostaglandin D2 receptor)
- PTGDS (prostaglandin D2 synthase)
- PTGER1 (prostaglandin E receptor 1)
- PTGER2 (prostaglandin E receptor 2)
- PTGER3 (prostaglandin E receptor 3)
- PTGER4 (prostaglandin E receptor 4)
- PTGFR (prostaglandin F receptor)
- PTGIR (prostaglandin I2 receptor)
- PTGIS (prostaglandin I2 synthase)
- PTGS1 (prostaglandin-endoperoxide synthase 1)
- PTGS2 (prostaglandin-endoperoxide synthase 2)
- S100A10 (S100 calcium binding protein A10)
- S100A6 (S100 calcium binding protein A6)
- SCGB1A1 (secretoglobin family 1A member 1)
- TBXAS1 (thromboxane A synthase 1)

Gene set: Prostaglandin Synthesis and Regulation(Homo sapiens)
Link: http://www.wikipathways.org/instance/WP98_r72088
